Testicular_Duale07_100genes
Homo sapiens, GeneSigDB

Figure 1. Hierarchical clustering analysis of the top 50 over- and under-expressed genes from the SAM identified gene list.

Tissue: Testicular
Study organism: Human
Platform: OPERON_HUMANv2
Source paper: PMID 17711579, Figure11

Genes (85):
- ANGEL2 (angel homolog 2)
- ANKFY1 (ankyrin repeat and FYVE domain containing 1)
- ARHGEF10L (Rho guanine nucleotide exchange factor 10 like)
- ASCC1 (activating signal cointegrator 1 complex subunit 1)
- ASCL3 (achaete-scute family bHLH transcription factor 3)
- BCL2L10 (BCL2 like 10)
- CDK5 (cyclin dependent kinase 5)
- CDKN2B (cyclin dependent kinase inhibitor 2B)
- CHFR (checkpoint with forkhead and ring finger domains)
- CLCA1 (chloride channel accessory 1)
- CLCN6 (Cl-/H+ antiporter 6)
- CLSTN3 (calsyntenin 3)
- CORO7 (coronin 7)
- CPT1B (carnitine palmitoyltransferase 1B)
- CXCL5 (C-X-C motif chemokine ligand 5)
- DEPDC1B (DEP domain containing 1B)
- DMXL2 (Dmx like 2)
- DNAH5 (dynein axonemal heavy chain 5)
- DNAI2 (dynein axonemal intermediate chain 2)
- DNMT3A (DNA methyltransferase 3 alpha)
- DUS3L (dihydrouridine synthase 3 like)
- EXOC6 (exocyst complex component 6)
- FANCF (FA complementation group F)
- FTHL17 (ferritin heavy chain like 17)
- FYN (FYN proto-oncogene, Src family tyrosine kinase)
- GABRB2 (gamma-aminobutyric acid type A receptor subunit beta2)
- GKAP1 (G kinase anchoring protein 1)
- GMDS (GDP-mannose 4,6-dehydratase)
- GPC5 (glypican 5)
- GPR61 (G protein-coupled receptor 61)
- H4C14 (H4 clustered histone 14)
- HEXD (hexosaminidase D)
- HEYL (hes related family bHLH transcription factor with YRPW motif like)
- HYAL1 (hyaluronidase 1)
- IL1A (interleukin 1 alpha)
- IL6ST (interleukin 6 cytokine family signal transducer)
- KAT6B (lysine acetyltransferase 6B)
- KATNB1 (katanin regulatory subunit B1)
- KCNK5 (potassium two pore domain channel subfamily K member 5)
- KERA (keratocan)
- LAMB1 (laminin subunit beta 1)
- LRP6 (LDL receptor related protein 6)
- MAML2 (mastermind like transcriptional coactivator 2)
- MARCKS (myristoylated alanine rich protein kinase C substrate)
- MEGF10 (multiple EGF like domains 10)
- MLF1 (myeloid leukemia factor 1)
- MYO1E (myosin IE)
- NAV3 (neuron navigator 3)
- NEO1 (neogenin 1)
- NF1 (neurofibromin 1)
- NREP (neuronal regeneration related protein)
- NRIP1 (nuclear receptor interacting protein 1)
- OR12D3 (olfactory receptor family 12 subfamily D member 3)
- PCDH20 (protocadherin 20)
- PCDHB5 (protocadherin beta 5)
- PCDHB9 (protocadherin beta 9)
- PCGF2 (polycomb group ring finger 2)
- PCNX2 (pecanex 2)
- PDE3B (phosphodiesterase 3B)
- PIK3C3 (phosphatidylinositol 3-kinase catalytic subunit type 3)
- PIP4P1 (phosphatidylinositol-4,5-bisphosphate 4-phosphatase 1)
- PRDM5 (PR/SET domain 5)
- PRKCA (protein kinase C alpha)
- RAB27B (RAB27B, member RAS oncogene family)
- RAD51B (RAD51 paralog B)
- ROCK1 (Rho associated coiled-coil containing protein kinase 1)
- SLC25A36 (solute carrier family 25 member 36)
- SLC30A6 (solute carrier family 30 member 6)
- SLC39A3 (solute carrier family 39 member 3)
- SUSD2 (sushi domain containing 2)
- TARS3 (threonyl-tRNA synthetase 3)
- TNK2 (tyrosine kinase non receptor 2)
- TRIO (trio Rho guanine nucleotide exchange factor)
- TRO (trophinin)
- UCP2 (uncoupling protein 2)
- USP3 (ubiquitin specific peptidase 3)
- USP6NL (USP6 N-terminal like)
- VPS54 (VPS54 subunit of GARP complex)
- WDR4 (WDR4 tRNA N7-guanosine methyltransferase non-catalytic subunit)
- ZFP37 (ZFP37 zinc finger protein)
- ZNF174 (zinc finger protein 174)
- ZNF334 (zinc finger protein 334)
- ZNF33A (zinc finger protein 33A)
- ZNF436 (zinc finger protein 436)
- ZNF488 (zinc finger protein 488)
